ZNF471 (zinc finger protein 471)
Homo sapiens, ChEA3, ARCHS4 co-expression library

Content: the 300 genes whose expression follows the factor's most closely across public RNA-seq samples

Co-expressed genes (300):
FAM228B, FRK, FBXO15, INTU, CCDC122, CFAP69, RPAP2, ADAM32, CCDC125, KIAA1328, MIPOL1, TMEM212, SPTLC3, ADAMTSL3, GADL1, ZNF670-ZNF695, TIGD1, CCDC169, HTN1, WTIP, SHISA9, SLC22A25, WDPCP, TPH2, ASB3,
CYP46A1, CLN5, EFCAB3, KCNV1, POTEC, NXNL2, SHC4, B4GALNT2, FSIP2, ASTN2, MYORG, TRAPPC3L, AKR1B15, ACOT11, CCDC144A, ABCA9, ODF2L, CAPS2, SRD5A1, MYLK3, TEX9, FGF13, ATP9B, ZSCAN30, TTC7B,
SZT2, INO80C, ZNF37A, ERVW-1, PCDHA4, SULT1B1, RASEF, REXO1L1P, CCDC30, DYNAP, FCRL5, EPPIN, IGFL4, CYSLTR1, TMEM182, HNRNPA1P54, TCAF2, SPATA6L, CYB5R5, CCDC90B, ZNF37BP, KCNB1, UNC80, STK33, MCF2L2,
RDH16, GALR1, CYB5R4, APOL4, UTS2B, NEDD4, OLA1P3, SFT2D2, ZNF519, EFCAB6, ANKRD20A3P, ASPA, ATXN3, MYO5BP3, ATP10B, CCDC144BP, PEAK1, HTRA4, KIR3DX1, PARP15, CYP3A5, DDHD1, ZNF562, HELB, CFAP54,
KIAA2012, PKD1L2, ANKRD20A8P, LDHAL6CP, HLA-DQA1, ZNF780A, INSL6, XRCC2, BLOC1S6, KYNU, EFCAB12, GPR137C, EFHC1, KCNE4, TCTN1, WHAMMP3, OFD1P11Y, GSTO2, CECR7, FAM221A, FAM47E, DELEC1, PUS7L, TOGARAM2, POU5F2,
MORC4, TTC34, ZNF445, DPY19L2P2, ABCC9, CBX1P3, CCDC170, OFD1P13Y, MAB21L3, ZNF480, TMEM45A, SLC14A2, AP4S1, ZDHHC15, ALPK1, GLIPR1L2, SLFN12L, ORC4, TMC2, CMSS1, XAF1, NEGR1, PCSK5, PATE4, ANKLE1,
GRAMD4P3, PPP5D1P, RILPL1, SCART1, ANKRD36BP2, PRDM5, MRPS5, OR11A1, ANKRD20A19P, PPIAL4G, HTN3, DNAJC10, STK3, PGM5P2, ZBTB8B, HYKK, C2CD3, HLA-L, MPV17L, KLRD1, ZNF280D, CA5A, ROCK1P1, EYS, HSD17B2,
TEX35, CSPG4P12, NPAP1, ZNF429, OPRM1, SLC35E3, ZNF26, KIF6, ZNF621, LCLAT1, TBC1D32, KLF8, MGAT4C, ALG11, UGGT2, WHAMMP2, DRC8, ASB4, PGBD2, SULT1C5P, RPS6KA5, ZNF793, CFLAR, MAGI2, RILPL2,
CDC27P1, FAUP2, PRDM7, ATP5F1AP10, TRIM73, GK5, ACBD7, DMAC2L, GOLGA2P5, IQCF3, LRRC57, FAM111B, ARHGAP28, MTO1, KPNA5, ZNF891, NOS1, GNRHR2, LHFPL5, ZNF774, WFDC1, NPFFR1, GTF2IP7, FAM227A, SBSPON,
CFAP92, CA5B, METTL21A, FGGY, SUCLG2P4, CDKL5, EPB41L4A, TFPI, SLC27A5, FOXL2NB, ZNF667, CBLL2, TMEM192, RGSL1, CCDC148, OPHN1, SPINK9, GSG1, ADAMTS16, PLEKHA5, ZNF382, MED9, FBXO48, CNKSR3, CEP43,
TSLIG3C, GSTM2, GLB1L3, SLC9A4, REV3L, GALNTL5, SKINT1L, OR7D2, ZNF713, NME7, PAAF1, ZNF506, F2RL3, ITPRID1, ZNF431, USP33, SHPRH, TRMT9B, CYP27C1, TPTEP1, AGO3, MBD5, HCAR1, USP8, FER,
BCAS4, GYG2P1, TMEM213, SFXN2, CRYBB2P1, LPAL2, PDE11A, IL1RAP, ADCY2, DNM1P51, TCF23, RAD51D, RNFT2, NFX1, RBM28, CFAP221, PTCHD1, OPRD1, TCEANC2, SCLY, AP3B2, KCNC4, RP1L1, ZNF383, GTF2IRD2
